negative regulation of mesenchymal stem cell differentiation
Bos taurus, Gene Ontology annotations

Any process that stops, prevents or reduces the frequency, rate or extent of mesenchymal stem cell differentiation.

Identifier: GO:2000740
Parent terms: is a negative regulation of stem cell differentiation; is a regulation of mesenchymal stem cell differentiation
Regulates: negatively regulates mesenchymal stem cell differentiation
Aspect: biological process
Evidence codes: IEA electronic annotation

Genes annotated directly (1):
- GSK3B (glycogen synthase kinase 3 beta): involved in, IEA
